DACH1 (dachshund family transcription factor 1)
Homo sapiens, ChEA3 tissue library, skin

Content: genes co-expressed with the factor in samples of this tissue

Co-expressed genes (300):
CCER2, ATP2B3, SEZ6L, RP4-669B10.6, RP5-875O13.7, CNTN2, HEPACAM2, GABRD, USH2A, KCNH7, TAC3, ATOH1, C1QL2, RP6-60B16.1, TRAV40, VN1R76P, RP5-1033H2.1, LINC03052, RP1-57E3.1, GRXCR1, VDAC2P4, MARK2P10, RP11-566K19.9, CTC-523E23.10, KCND2,
CTD-2151A2.2, IL2, GSG1L2, RP11-718L23.1, CPLX2, ODF1, PRAMEF18, RBFOX1, GKN3P, FRG2EP, CTD-2012B7.1, OR13C3, CTD-2525I3.8, SLC25A15P3, RP3-400B16.2, RP11-326L9.2, RP11-424M22.1, RP11-365D9.1, RP11-486E2.1, GTF3AP1, PSMA8, H2AB2, TMBIM7P, RP11-788M5.3, MTCO1P31,
ANP32CP, GPR88, AC114783.1, RP11-528A10.1, KRABD5P1, NXF5, UNCX, RP11-335L23.2, RP11-121C6.4, RPL12P9, CNR1, CELA2B, RP11-248E9.7, ESRRG, KCTD9P6, CTB-88F18.4, CH507-42P11.1, RLIMP2, MYO15A, NHLH1, AC009487.6, RP11-780M14.1, SRRM5, RP3-450M14.1, RPF2P1,
MS4A12, OLIG3, SETP22, HIGD1AP5, OTOF, SYN2, SPTBN4, MED15P6, SALL4P7, NEXMIF, USH1C, RP11-420O16.2, AC097533.1, LRTM2, MTND1P28, STK25P1, CPLX3, LHX3, RP11-550A18.1, NRXN1, CICP26, PPP3R2, RP11-183E9.2, SLC6A3, SLC25A1P1,
IGBP1P1, CRYBA2, IMPDH1P11, CTC-338M12.13, TMEM25, KRT20, TMEM74, UBE2MP1, NEUROD6, CTD-2049O17.1, SLIT1, PDIA2, KRT18P33, TRIM74, GFI1, ABBA01000934.1, CDH23, CTD-2033D24.2, SYT9, CXXC4, ASNSP6, AC078899.3, RP11-101E5.7, COX7A2P1, GCGR,
TMEM132E, RP11-3M1.3, RP4-785G19.2, ERVFRD-3, MYO3A, SLC25A38P1, RP11-312J18.5, SYT13, SALL3, KCNH6, CBFA2T3, CDKAL1, MAP7D2, HS6ST1P1, AC004381.8, INSRR, ASXL3, LONRF2, ENTPD8, ADAM11, DPP10, RP11-671E7.1, GPR156, CATSPER4, CD300C,
ILF2P2, KCNH2, INSM1, ABHD17AP3, PKIB, REPS1, POU4F3, EZH2P1, ASB15, IQSEC3, ISX, KLHL14, LINGO2, TPSG1, DPY19L2P1, C2orf78, AC010900.2, CFAP251, SPPL2B, ISL1, XPOTP1, MKI67P1, SINHCAFP1, KCNA6, HNRNPA1P55,
RP11-274B18.3, TMEM179, GFY, RP11-540B6.3, DCX, PRR18, ELAVL2, MGAT3, GUCY1A2, CCNL1, PABPC1P7, ZDBF2, CIMIP2C, CA15P2, CACNA1B, POU4F2, UNC93B6, SLC26A7, PTENP1, ADAD1, API5P1, HMX2, RBMX, RP11-4M23.4, WBP1,
THSD7B, GLULP4, PITPNM2, TP73, ONECUT2, KRT18P22, AC005539.2, NOS1AP, PIGFP1, ELOA3BP, SCGN, UBAP2, SMARCE1P1, SNCB, ZNF711, RP11-284B18.3, RP11-213G2.3, NEFL, CHRNA1, PCBP3, AC110299.5, SLC4A1, FEM1A, RP11-392E22.5, ELAVL4,
HPCA, RP11-219G10.1, ZPR1P1, RAP1GAP, ATP2B2, XKR7, GRIN1, CRIPTOP6, LCN10, FZD3, KCNJ4, ZNF658B, SLX9P1, KCNT1, GNL3, ARHGEF9, FCGR2A, RP4-791C19.1, RP5-1052I5.2, SKOR1, PRELID1P4, PIEZO2, GRIN3A, RP11-96J15.2, OR2B2,
AC009065.1, CHST9, VWA5B2, TBX20, CHRNA3, AC010132.11, RP11-114H24.4, SLC35D3, ISLR2, HGFAC, MTATP8P2, ANP32BP1, NLRP14, ELAPOR2, SEMA3E, CLEC18C, CBFA2T2, TXNDC16, DDX39B, RP11-514O12.4, ATRNL1, RPS3AP50, CNPY1, RALGPS1, AC005077.5,
FOXJ1, ATP5MC3, RP11-240E2.2, RP3-378P9.2, RP11-551L14.7, ZNF536, STXBP5L, HNRNPA1P4, INHBC, NUP62CL, RPL7P11, KCNC1, KISS1R, RP11-533F5.2, AVIL, SETBP1, CCAR1, CBX3P9, DUSP26, PCP4, OR7E117P, GON4L, ERICH4, DRGX, GNAO1
